Organism: Homo sapiens
Source: Enrichr library PFOCR Pathways 2023
Set type: genes read from a pathway figure of a published paper
Resource: https://pfocr.wikipathways.org/

Genes (12):
- ULK1 (unc-51 like autophagy activating kinase 1)
- ULK2 (unc-51 like autophagy activating kinase 2)
- AMBRA1 (autophagy and beclin 1 regulator 1)
- ATG5 (autophagy related 5)
- ATG3 (autophagy related 3)
- ATG12 (autophagy related 12)
- ATG101 (autophagy related 101)
- ATG16L1 (autophagy related 16 like 1)
- UVRAG (UV radiation resistance associated)
- BECN1 (beclin 1)
- ATG13 (autophagy related 13)
- ATG7 (autophagy related 7)

Set: PMC7407194 F1
Study: PMC7407194
